Organism: Homo sapiens
Source: DSigDB
Evidence: ChEMBL activity

Targets (5):
- HIF1A (hypoxia inducible factor 1 subunit alpha): Potency 1995.3 nM
- CYP1A2 (cytochrome P450 family 1 subfamily A member 2): AC50 2511.89 nM
- CYP3A4 (cytochrome P450 family 3 subfamily A member 4): Potency 25118.9 nM
- HSD17B10 (hydroxysteroid 17-beta dehydrogenase 10): Potency 12589.3 nM; Potency 31622.8 nM
- CYP2D6 (cytochrome P450 family 2 subfamily D member 6 (gene/pseudogene)): Potency 7943.3 nM

Compound: Boldine
